# NONHSAG003862

Organism: Homo sapiens
Source: miEAA, NPInter precursor

microRNAs (5):
- hsa-mir-98
- hsa-mir-448
- hsa-mir-320a
- hsa-mir-6807
- hsa-mir-222
